Hypogonadism
Homo sapiens, DisGeNET, all sources

UMLS: C0020619
Class: Disease or Syndrome

Score 0.3 or more (16):
- LEP (leptin)
- SLC29A3 (solute carrier family 29 member 3)
- EIF2S3 (eukaryotic translation initiation factor 2 subunit gamma)
- FSHB (follicle stimulating hormone subunit beta)
- POLD1 (DNA polymerase delta 1, catalytic subunit)
- GNRHR (gonadotropin releasing hormone receptor)
- NR0B1 (nuclear receptor subfamily 0 group B member 1)
- LHB (luteinizing hormone subunit beta)
- CYP19A1 (cytochrome P450 family 19 subfamily A member 1)
- GNRH1 (gonadotropin releasing hormone 1)
- TACR3 (tachykinin receptor 3)
- PRL (prolactin)
- TAC3 (tachykinin precursor 3)
- CGB3 (chorionic gonadotropin subunit beta 3)
- CYP17A1 (cytochrome P450 family 17 subfamily A member 1)
- LEPR (leptin receptor)

Score 0.1 to 0.3 (220):
AR CYP11A1 EDN1 HSD3B1 PRKG1 STAR IGF1 KISS1R HFE STUB1 CHD7 DCAF17 STS DMPK FGFR1 HJV POMC PROP1 SGPL1 HAMP ABCA4 AHR ABCD1 ARL3 ARSL
RERE ATRX BBS1 BBS2 BBS4 BCS1L BRCA1 BRCA2 CA4 CDKN1C CHRNG ERCC8 CNGB1 CNGA1 CRX DDB2 ERCC1 ERCC2 ERCC3 ERCC4 ERCC5 ERCC6 FANCA FANCC FANCD2
FANCE FANCB FANCF FANCG FMR1 GABRD GLI2 GLI3 GNAS GUCA1B IDH3A IDH3B IMPDH1 LMNA SMAD4 MAK MYH3 NEK2 NPHP1 NRL OPA1 PCSK1 PDE4D PDE6A PDE6G
PDE6B PEX1 PEX6 POLE PPM1B PRKACA PRKAR1A NECTIN1 RAD51 RAD51C RBP3 PRPH2 RGR RHO RLBP1 ROM1 RP9 RP1 RP2 RPGR RPE65 SAG SKI SLC3A1 SOX10
TGFB1 TP53 TUB TULP1 USH2A CLRN1 BEST1 WRN XPA XPC XRCC2 CNBP LHX3 IFT88 MKKS CUL4B OFD1 KCNAB2 PDE8B FGF17 PROM1 PRPF4 PRPF3 LRAT SNAP29
RECQL4 PREPL SEMA3E IFT140 DHX38 PTDSS1 NR2E3 DNM1L TOPORS MAD2L2 MERTK PRPF8 SDCCAG8 IFT27 TRIM32 SNRNP200 DMXL2 SMCHD1 ARHGEF18 CRB1 ARL2BP PRPF6 FSCN2 SIN3A PRPF31
ZBTB20 IFT172 PHGDH BBS9 UBE2T PSAT1 SCAPER IMPG2 PDE11A WDPCP MRPS7 INPP5K MAGEL2 LZTFL1 IL17RD AHI1 MKS1 FANCL RBM28 RFWD3 BBS7 FANCI STEAP3 POMGNT1 SLC39A4
SPATA7 KIZ HDAC8 KLHL7 ALG1 KIAA1549 FANCM SLC7A14 AGBL5 ALX4 PRDM16 SEMA4A SIL1 CCDC28B SLC52A2 PALB2 BBS10 ZNF408 CAMKMT DHDDS IFT74 CEP290 LAS1L BRIP1 ARL6
FAM161A ANTXR1 PHF6 SLX4 CDHR1 BBIP1 REEP6 SLC52A3 TTC8 BBS5 ZNF513 HGSNAT RDH12 CFAP418 BBS12 EYS CERKL PCARE FEZF1 PRCD

Score below 0.1, mostly text-mined (69):
- SHBG (sex hormone binding globulin)
- GH1 (growth hormone 1)
- AMH (anti-Mullerian hormone)
- ESR1 (estrogen receptor 1)
- ANOS1 (anosmin 1)
- BRD2 (bromodomain containing 2)
- INSL3 (insulin like 3)
- TERT (telomerase reverse transcriptase)
- VARS2 (valyl-tRNA synthetase 2, mitochondrial)
- PROK2 (prokineticin 2)
- PROKR2 (prokineticin receptor 2)
- ADA (adenosine deaminase)
- ALB (albumin)
- ALPP (alkaline phosphatase, placental)
- KLK3 (kallikrein related peptidase 3)
- ATHS (atherosclerosis susceptibility (lipoprotein associated))
- CRYM (crystallin mu)
- CTNS (cystinosin, lysosomal cystine transporter)
- EFNB1 (ephrin B1)
- EFNB3 (ephrin B3)
- ELANE (elastase, neutrophil expressed)
- EPHB6 (EPH receptor B6)
- F5 (coagulation factor V)
- F10 (coagulation factor X)
- FGF8 (fibroblast growth factor 8)
- FSHR (follicle stimulating hormone receptor)
- GABRG3 (gamma-aminobutyric acid type A receptor subunit gamma3)
- GHR (growth hormone receptor)
- GK (glycerol kinase)
- INHA (inhibin subunit alpha)
- INHBB (inhibin subunit beta B)
- LHCGR (luteinizing hormone/choriogonadotropin receptor)
- MC4R (melanocortin 4 receptor)
- NGF (nerve growth factor)
- NHLH2 (nescient helix-loop-helix 2)
- NOS3 (nitric oxide synthase 3)
- NUCB2 (nucleobindin 2)
- SIX6 (SIX homeobox 6)
- OTC (ornithine transcarbamylase)
- SERPINA4 (serpin family A member 4)
- POLA1 (DNA polymerase alpha 1, catalytic subunit)
- POU1F1 (POU class 1 homeobox 1)
- RMRP (RNA component of mitochondrial RNA processing endoribonuclease)
- S100A4 (S100 calcium binding protein A4)
- SEA (S13 erythroblastosis (avian) oncogene homolog)
- SLC20A1 (solute carrier family 20 member 1)
- SLPI (secretory leukocyte peptidase inhibitor)
- SOX2 (SRY-box transcription factor 2)
- TBX3 (T-box transcription factor 3)
- THRB (thyroid hormone receptor beta)
- TSPY1 (testis specific protein Y-linked 1)
- USP7 (ubiquitin specific peptidase 7)
- FGF23 (fibroblast growth factor 23)
- PDE5A (phosphodiesterase 5A)
- NMT2 (N-myristoyltransferase 2)
- CCL27 (C-C motif chemokine ligand 27)
- PNPLA6 (patatin like domain 6, lysophospholipase)
- RAB3GAP1 (RAB3 GTPase activating protein catalytic subunit 1)
- SETX (senataxin)
- MMACHC (metabolism of cobalamin associated C)
- NSMF (NMDA receptor synaptonuclear signaling and neuronal migration factor)
- ATRNL1 (attractin like 1)
- PDLIM3 (PDZ and LIM domain 3)
- SPMAP2 (sperm microtubule associated protein 2)
- OTUD4 (OTU deubiquitinase 4)
- NAT10 (N-acetyltransferase 10)
- ASRGL1 (asparaginase and isoaspartyl peptidase 1)
- WNT10A (Wnt family member 10A)
- SNORD116@
